Organism: Homo sapiens
Source: Harmonizome dataset JASPAR Predicted Human Transcription Factor Targets 2025
Set type: transcription factor
Association: target gene-transcription factor associations predicted using known transcription factor binding site motifs
Measurement: association by computational motif search

Genes (2500):
ZDHHC4, H4C15, GSTP1, GYPE, H3C7, PCDHGA5, SPATA31A3, SYT17, MAPK7, OR4F17, PRR20E, SLC38A1, ABCA9, HBB, AASDHPPT, SLC25A46, OR10G8, GPR65, OR8U1, H2BC4, CD163L1, ASDURF, SRRM5, TOR1AIP1, TMLHE,
BCL11B, KLRC2, MS4A12, OR4L1, PCDHA10, REPIN1, OR1L8, OR13A1, PMEL, MED23, DLC1, NOL6, OR14A16, PSKH2, CENPS-CORT, UGT2B10, DUSP28, OR8H1, GNAT3, H2AC11, PCDHA6, EQTN, ADH1B, CP, MAGED2,
UBN2, HLA-DQB2, PCDHA9, ZNF664, DEFB109B, TAS2R8, COL3A1, EFCAB9, EYS, SPRR2E, ENPP3, FAM25G, BPIFA1, POLR1B, FKBP7, CLEC2D, TVP23C-CDRT4, NT5E, OR2K2, MIER3, CLEC4G, KRTAP19-6, TCEAL6, SLITRK6, EBLN1,
LRRC2, SPATA31A1, AGR2, RGS18, PCDHA5, CLEC1B, GJA9, ITGB5, RGS21, PRL, UGT2B28, ATP23, ZNF397, CATSPERT, ABCA6, TLR7, PTP4A1, SLC5A12, SEMA3A, ANTXR2, SYT1, RNASE9, ASCL3, IRF1, FGF12,
SH3BP5, PDHX, ECT2L, TMPRSS11A, RBM7, GARIN6, VN1R5, JAKMIP2, ZNF483, ABCA10, TRIM49D2, POU5F1B, GOLGA1, ZNF175, OR6C3, ZNF765, CLRN1, MAGEB18, OPN1MW3, TFEC, OR10G7, SPOCK1, CYLC2, PTPRU, YY2,
OR51A7, TYRO3, FANCG, FKBP1B, WDCP, ATP6V0D2, MKRN3, RNF138, OR8K3, RBM33-DT, PRPS1L1, NEB, SPATA31A7, OR5M8, SPATA31A5, TANK, DCAF11, DDX19A, ASB11, MMP12, EXO5, PDK4, PLPPR3, GUCY2C, OR6C6,
PFKFB2, OR5M9, HOMER2, VNN1, ROPN1, DEFB108B, DDI2, APOL3, LIPM, OR5W2, GPR141, OR2M2, LPCAT3, ANKRD42, TAS2R20, MS4A1, TAAR6, GPHN, OR2M7, CMC4, ZNF705A, LGALS12, FOLH1, BMX, PHOX2B,
OR56B4, ROS1, ZDHHC23, MYLK4, CRISP1, LIPI, MEI4, SLF1, FKTN, DIMT1, IPO11, HMSD, PRDM9, TNFSF13B, BAAT, DYDC2, GPR149, CFHR5, MS4A2, PACRG, ADAMTS12, FSTL5, CTAGE8, TMIGD1, OR9G4,
BFAR, PARN, PGAP6, NOSTRIN, CIITA, SPINK13, SERPINA3, IL31RA, ARSL, OR8A1, RPL14, TENT2, OR6Y1, ALDH8A1, POLR2J3, OR8I2, PCDHGB4, CABS1, RPL38, PPP2R3B, OR2A2, OTOGL, OR8H2, SEPTIN8, SLC26A7,
ZBTB1, INSL5, TAF11L12, TPH2, VN1R2, KLRC3, STEAP2, THSD1, SLAMF7, ODAM, OR5T2, CARD8, TASL, INSYN2B, ADH1A, TLR1, TLR6, BBS10, PMP2, SLC19A1, MPZ, ECSIT, GPR34, OR2L5, MEF2C,
PCDHA4, MUL1, OR5T3, HNRNPH1, CELF2, MOK, TAB2, TMPRSS4, AGR3, HNRNPCL4, SSB, OR2L2, KDM2B, GPT2, OPN3, SELE, METAP2, CLASRP, EPC1, PLA2G1B, SLCO1C1, OR2G6, ATG4D, SERPINI2, TRHDE,
BPIFB4, KANSL1, PLAAT1, SPATA7, FAM135A, INPP4A, PFDN4, PCNX1, OIT3, CLCA2, CNTN6, AP3S1, SPATA31A6, OR6C74, CFH, GPR32, ACKR4, NPIPB7, GYPB, SPINK1, OR4P4, SORBS2, LRRTM3, COQ5, USP47,
GOLGA8B, CXCL8, OR51Q1, ZFY, ST18, SLC35A3, PLEKHA5, NRG1, DHRS9, PCDHA1, C1QTNF3, RNF8, LCE1E, DMRT2, VN1R1, TYRP1, ADAM18, CUL4B, OR6C68, ERICH2, DPP10, CTAGE15, EFCAB5, DDC, ZNF224,
OR52E2, RORA, DEFB112, PCDHB8, SLC1A4, CTSV, EFCAB13, CRTAM, CSDE1, NANOS1, RSPH10B2, TAB3, TRIM59, MRPL40, SLC5A4, OR2T8, SNRPN, IRAG2, OR5AS1, SLC9B2, PTPMT1, BRCC3, SLC39A10, FAM3B, FOXR1,
RIMBP2, CEP44, NUDT13, MYRFL, ZNF800, ZFP14, SNRNP27, ITGA6, STAMBP, RAB37, COX5A, MROH9, RIPOR2, DNAJC12, SNX2, PRAMEF7, FGA, ZNG1B, MMP27, PACRGL, ADPRH, KRTAP2-3, KRTAP10-11, ACE2, PCDHA11,
TTI2, ZIM3, ITGB6, SMR3B, TTC17, ZNF225, AGL, SIN3B, LRP12, AFF1, SPINK5, OR5M11, MBOAT4, MNS1, SAP30BP, RECQL5, TAB1, PAGE2, CNOT2, PCDHA7, SCN8A, ZNF268, ENAM, SSMEM1, FABP5,
ITSN1, GALNT5, ENTPD1, ADAMTS6, ZNF470, MAP3K13, DMXL1, N4BP2L2, PMM2, DCN, PHYH, CNPY3, ARTN, DSPP, KRTAP19-1, THEMIS, CCDC169-SOHLH2, DOC2A, PPP1R2B, HAS2, NDRG1, IL36RN, TAS2R42, IL2, OR4K14,
UFL1, NPIPB6, ZNF215, OR51E2, OR51C1, TJAP1, PCYOX1, ANTXRL, SNAPIN, KRTAP20-2, ZBTB10, LYZL1, IL2RA, TGFBR3, TET2, IZUMO1R, ATAT1, LRRC19, MUC7, GALNT3, NEGR1, TNFAIP6, CTNNB1, FYCO1, PAGE2B,
AREG, PCDHB4, TRIM26, OR2T6, HELQ, MRPS18C, WNT16, TCEAL4, DUSP14, NOL11, TARP, DUT, DEFB131B, KCTD6, CLCA1, GMNC, DNAAF4, STAP1, TIPARP, ITLN1, OPRPN, SCN3A, MYOT, LPAR4, CLDN12,
NUDT10, KRTAP9-1, DTX4, ARHGEF10, P2RY12, SELENOP, ZNF662, CSN1S1, CYP3A43, OR5L1, TMEM207, MBD3L4, ZNF548, NXF2B, OR56B2, UNC80, RFLNB, IRF2-DT, NADSYN1, DHCR7, CRYAB, OR5AR1, MALRD1, GRAMD1C, CCDC66,
TFAP2B, PDZD9, SLC17A3, LDHD, GABRA1, BCKDK, DNM1L, KRTAP7-1, FAM228A, PDE1A, COPG1, TNFRSF19, PTPRC, GABPA, PDPK1, BTN3A3, NPIPB3, NPIPB4, C1QBP, CHMP7, AUH, TLR3, NENF, SSR3, CALCB,
CD84, KRTAP19-3, SPARCL1, PEX39, CNTN1, CDPF1, ZIC3, BPNT1, GLYATL3, SNRNP200, NDUFS4, CAVIN4, KCNJ8, FBXL15, ANKFN1, SCARA3, NVL, SLC36A1, SMR3A, BEST3, MAT2B, CREB3L1, TBC1D8B, ANGPTL1, GABRA2,
PCDHB7, EVI5, H2AC4, ZNF396, DNAJC16, CASP9, ABCB11, RMDN1, TLR10, OR6C65, EID1, PARP8, LMAN1L, RSBN1L, IL26, ELAVL2, TNIP3, PRAMEF1, PRAMEF2, TRIP4, PCLAF, BABAM1, CCL7, DDX60, STOML3,
MPP4, RBM10, RBSN, LMBR1, OR56B1, RCOR3, ZNF317, AGO3, OR51A4, ANKRD30B, SRFBP1, OR51A2, COL4A6, COL4A5, UGT2A1, EXTL3, PLPPR2, GLMN, CENPC, PPP1R9B, TAS2R31, FBN2, RAB19, KCNJ13, PRDX5,
ABCB5, C3AR1, KIFC1, TOX4, APBB1IP, IBA57, OR4S2, TRIML1, DCX, AMPD1, NFILZ, CDCA4, SYNPO2L, SMIM9, PMS2, AIMP2, DEFB131A, ZC3H12B, ZC4H2, DIDO1, CDK1, SPATA12, SPAG4, SPATA31C1, POLR3B,
FAM246B, GJE1, OR4C16, RAD52, DIRAS3, FGF7, CNOT10, RESP18, LANCL2, IDS, ZNF350, MYL12B, AIMP1, UBAP1L, SNRNP48, TDRD7, CDC6, TYW1B, NEIL2, RAP1A, BMAL1, CAV1, VEGFD, KNL1, DYNC2H1,
OR5D14, BUB1B-PAK6, COBLL1, SLC2A11, WDR74, ZFP69B, OR10S1, PYDC2, RNF128, SHOC2, SPDYA, GSTO1, GKAP1, IRF8, CHIC1, CALHM5, ULBP2, ARL14EP, H2BN1, NPS, GNAO1, H4C7, SP8, CFAP206, NUDT19,
PCDHA8, COPS5, CNEP1R1, DBF4, OR2T1, OR5AK2, TBCA, FAM177A1, FZD10, MDFIC2, CCDC60, CASP14, DTYMK, CLEC4F, TYW5, NBPF12, OR4D10, CCDC141, SLC35G6, CYP4Z1, ZNF354C, CDK16, LAIR1, MS4A6E, GAGE12B,
OR6N1, SLAMF6, PTRH2, FYB2, ZNF791, ZNF705B, MSANTD3-TMEFF1, PELI2, CALHM4, PCNX4, FCAR, ERMARD, DYNLT2, GLYATL2, ZNF24, SPATA16, ATP5MC2, HNF1A, SOCS2, SLC10A5, CPAMD8, TTC23L, CLRN3, GJB3, ZSCAN9,
AKR1C1, DNTT, TMEM140, KRT31, OR4M2B, ELP3, HIF1AN, OR4C45, HTR4, NANOS3, SLU7, POU2AF2, OR5AP2, DGKH, GPRC5D, SIRAL2, FIG4, P2RY10, OR5D13, CENPF, SLCO1B1, KRTAP4-3, PYDC1, SHQ1, PTGR2,
CREBRF, ZBTB33, MGST3, TMEM202, ZNF679, GSN, OR13C8, RBM41, OR2A25, RHOJ, SH2D1A, APCS, OR10A6, TSLP, PAX9, GIMD1, CHORDC1, TJP2, OR13D1, SLC31A2, METAP1, TMSB4X, ZNF596, GNAI1, TRIM44,
ANKDD1B, XCL1, ADAM21, COX16, SYNJ2BP, SYNJ2BP-COX16, LRR1, PPP1R12B, TMEM232, B4GALT3, SPAG1, EXOSC9, DSG3, SF3B3, DNAI7, OR2Y1, ITFG1, PROSER1, AP1M1, ANKRD53, PIERCE2, MAP2K5-DT, GALNT15, BRS3, BSPRY,
SERPINB10, RBP7, CASP5, KIFAP3, CAPN13, EXOSC3, MPG, GBP7, ZNF217, URB1, SLC40A1, H1-4, RBM34, SENP8, CLEC20A, NSRP1, UBE2U, LRIT2, WFDC10A, ARL6, OR51G2, DLX6, MTMR2, ASB17, SPATA9,
CDY1, CDY2A, DHODH, RPS21, PCDHA2, CASP4, TMPRSS11B, UQCRB, KRT13, KRTAP24-1, AFF3, SLC26A4, PKMYT1, TTR, OR10A5, HINT1, KLRF1, TTC12, CDH26, KCTD3, AKAP17A, SH2D3C, ZC3HC1, MGST1, ZKSCAN8,
OR8U3, PRMT6, CDKAL1, OR51V1, CDH19, TIGIT, CYP4A22, FANCC, CBLN4, TRMT11, GPX2, MARCHF7, PPP1R26, WDR49, TRO, F13B, CALCOCO2, HIPK3, PLN, APLP2, MAP10, TAF1, EDEM1, CRISPLD1, PLSCR4,
NPEPPS, HSD3B1, GK3, COIL, CCDC47, GUCA1C, PAGE5, SNX27, NAE1, TAS2R7, PHEX, GMNN, LYZ, ARMCX5-GPRASP2, WTAP, TPD52L3, WDTC1, MMP13, FDCSP, G6PC2, ETS1, POLK, GCNT1, OR2L3, OR13C4,
CRISP3, KRTAP21-2, TMEM100, KCNN2, SULF1, GMEB1, TRIM69, EPG5, BTNL8, PSMB1, DUOXA2, MYH4, NLGN4X, RASAL2, GPR151, FAM153A, OR2C3, NOTO, RNASE3, RAB38, ABCG1, KCNV2, OR2D3, INPP1, FXR1,
CFHR1, GSTA5, RPL27A, TRIM66, VTA1, MRRF, SLCO1B3, ALX1, OR5B3, FNDC7, CCDC180, ACCSL, OVCH2, ZNF723, CRYGS, DYNC1I2, TMEM123, FDXACB1, TLR8, PPARGC1A, BTN3A1, NUBP2, OR4K5, XIRP2, FRK,
FZD6, KLHL6, PAPPA, MFN1, CTSK, ADH7, NFATC4, IL25, PLAC8L1, R3HCC1, PROSER2, ZNF547, RBM23, BHLHE41, RNASE7, SPDL1, ITLN2, KRTAP19-5, ABCB1, NSG1, ZSCAN16, CCDC70, NOX3, INTS8, SPATA31H1,
NIM1K, ZNF649, COX7B2, EPRS1, KLRB1, ZEB1, FOLR3, LRGUK, SFI1, SPMIP4, PPP1R3A, PSMD14, MED6, SIRPD, COX18, RRAD, NAMPT, PTPN2, GPR150, PIBF1, MBD4, MGME1, KCNH8, MTERF3, RNASE2,
CEP126, SDC2, CMKLR1, PTHLH, NLRP2B, MPHOSPH10, MCEE, ACCS, ENTHD1, AKAP7, IFNA8, SPZ1, SIKE1, RALGAPA2, PMF1-BGLAP, VPS41, MYH10, FITM1, SAMD7, SP140, OR4K3, HSD17B2, KRTAP6-1, VIM, PCDHGB5,
GALP, OR56A5, KIN, DYRK1A, AZIN2, AK2, OR52N4, LRRC39, VLDLR, RUNX2, C1QTNF9, CC2D2B, BDNF, GBE1, SCML4, SPC25, FAM168B, OR7E24, MGAT4C, COL5A2, ZNF621, UPF3A, MAGEB10, COL6A5, ADTRP,
MCM8, PIAS2, ATF6, ANGPTL3, CENPVL1, CAND1, CRACR2A, MBD3L5, SLC6A4, ZNF35, MRPL50, SMARCD1, DNAJC8, PRODH2, RFTN2, YBX1, CCL3L3, NCAPG, SMOX, KRCC1, MACROH2A2, ZNF235, OR4F29, OR4F21, OR4F16,
ACSM4, TECRL, FOXP3, CEP290, TMTC3, RFX5, ANKH, METTL25, MIS18BP1, DNAAF3, RPL32, PPP1R9A, GSTA2, MED13, PDPN, KASH5, ALDH1A1, IL13RA2, TMPRSS11F, CFHR3, TIMELESS, TRPM8, STATH, CD200R1, TRIM6-TRIM34,
PCDHGA9, CNIH4, AGTRAP, LYPD5, CES5A, ZNF283, SEMG2, ZCCHC8, OR5K1, CR2, DNAJB13, KPNA2, RBM27, UBA3, OR10AD1, LRRC30, FOLR2, CTSL, OR4B1, ZRANB1, PRR23D2, TRMT10B, ALG13, KRTAP25-1, IPO5,
MRPS30, CNKSR3, KAT14, CBL, RPA3, IL12RB2, PPIAL4E, KRTAP22-1, RAB32, AGAP4, TM4SF4, PDYN, PLSCR5, BZW1, TRMT9B, MAGOHB, OR4Q2, PPIL4, SLFN5, PROX1, ZFAND1, PINK1, ARMCX1, FAABTP, CCDC14,
ZW10, IYD, CWF19L2, XAGE2, TSHB, SF3B2, ERGIC2, OR5I1, ANXA10, ZNF320, SOAT1, PCSK2, GTF2E1, TRIM43, GEN1, MKRN2OS, WNT2B, CISD1, GIPC3, AICDA, OR1B1, LRRC66, SPACA4, PI4KB, ZNF417,
CLEC4C, EXOSC8, SPINDOC, KRTAP21-1, GPR19, ZYG11A, BCL9, MGAT4D, STEAP4, SLC25A2, VWA2, G3BP2, PLEKHA3, CDSN, SPATA31F3, MREG, NFKBIZ, ZNF623, PHF20L1, GLYAT, SCG2, PSMA7, LRRC52, DEFB113, POU6F2,
ELP5, RELB, NEIL3, ZSWIM4, TRAF1, SPINT4, CRB1, LYRM7, NDUFA5, OR4N4, OR4N4C, CCDC159, OR6P1, BAZ2B, ARMH3, CFAP68, ZNF79, STX17, CETN1, SLC38A3, TAF7L, APELA, PFKP, LRIT3, HELLS,
PCDHA3, CHD9NB, C8A, OR11H7, PRH2, TENM3, ZNF706, GID8, MTRFR, PROC, ZNF155, SCN2A, TCF7L2, KRTAP13-4, SGCG, RUNDC3A, RGS4, RBMXL2, PTPRB, DORIP1, FGF13, FST, UHMK1, ZNF331, UNC45A,
ISY1-RAB43, TAS2R43, LPGAT1, OR5D3, P2RY2, PCDHB12, OR14L1, TDRD15, LINC02762, ST6GALNAC5, OR52J3, APOBEC3A_B, CSRP1, STRIT1, KIR3DL3, OR10J1, TAAR1, CTSC, KCNK2, RCAN2, HIGD1C, RPSA, B9D1, KRTAP22-2, CPLANE1,
DCAF8L2, RRAS2, SLC4A9, ZNF507, TARM1, ZNF687, LYPD4, DMRTC2, ARHGEF9, LRRC63, HLA-DQA2, OR8J2, LRIG2, OR5M3, RTL9, TRIM23, PRKAR2B, FGGY, RPS23, PKD2L2, LGALS13, HLA-G, TCP11, SMPDL3B, OR10AG1,
LOC105378220, SUCNR1, DDB2, OSTN, HNRNPC, CCL18, STAT4, TOMM7, ERC1, CLEC18C, IRGQ, POLR2D, SLC7A13, PLA2G4C, ZNF713, BORCS7, PDE8B, PCDHB11, PNKD, ZNF705G, RBM14-RBM4, AGMO, TAF1C, APEX1, IGF1,
FABP12, GPR15, OR5A1, STEAP1, PRPF3, MMACHC, RAB11A, MTF2, GARIN2, NBPF3, SIL1, ACVR1B, CCDC179, SAC3D1, ZFHX3, FRMPD2, LRRC31, FIP1L1, CSTA, TTK, CAMK4, SNX8, SIRT5, MMRN1, GDPD4,
SLC8A1, RPP38, DEFB105B, B3GNT6, ARMH4, POSTN, ANKIB1, PCDHGA7, PGCKA1, ARL17B, MYRIP, KLB, TATDN3, TINAG, TEX11, BCL6, LRP1B, ARID4A, SEPSECS, PHC1, PRRX1, BHMT, PDE4D, TM6SF1, DGKB,
CYRIB, BCHE, PRRX2, GATAD1, BEST1, GSTA3, SCG5, SLC10A6, RPL21, TMSB10, FSD2, TNFSF15, UTP15, POTEB3, MYT1L, ZNF304, MRPL30, CXCR6, HTR3E, EPX, PTPRZ1, TMEM154, ESD, TRPC1, TRIM24,
EBAG9, RAB14, NABP1, ARHGEF12, SPACA3, PIGT, CALR3, LTV1, THSD4, CLCN3, DNAJC6, SIDT1, GOSR2, MSANTD3, OR2B6, CABYR, EVA1A, TMEM69, YKT6, OR8G1, STMN4, RAD17, F5, HTR2A, UBR1,
SLC17A8, EEF2, SENP5, CD4, IDO2, TRAPPC3L, PIKFYVE, G2E3, HOXC6, HEXIM2, OR9H1, ZNF415, SOS1, UXT, SMAD4, NME9, RHCE, CHAC2, TMEM17, P2RY13, FBXO47, SSX4, HAVCR1, GUCY2F, OR8H3,
CDADC1, PEX7, CLPSL2, NUP205, DEFA1B, DEFA3, DEFA1, TMC3, CLEC9A, DEF8, WIF1, CLCA4, VSNL1, PRR9, FERRY3, DDR1, TRMU, TAFA1, TCTA, KCNRG, EEF1B2, NDUFS1, CCAR1, STRADB, KANSL3,
FER1L5, COL19A1, HIKESHI, SLC10A2, OR5V1, DYNAP, DEFA4, AOX1, PCDHGB2, MAGED1, FMNL1-AS1, ILF2, TMEM236, MTFR1L, IL32, AAR2, OR51B4, SELENOV, ESCO2, TYW2, ZNF546, FAM234B, H2BC11, KIF24, HERC2,
TMEM40, EVI2B, TMX2, MED19, OR1S2, TCAIM, SAP30, PCDHGA6, PHLDB2, RHOT1, GRPR, GALNTL6, HINT3, SSBP3, KRTAP19-7, GCSAML, ACBD5, OOSP2, NAV3, MYCN, DYNLRB2, HNRNPL, TUT1, SYT4, PLIN1,
WDR17, XAGE5, RBM12B, CD53, CD46, BCO2, CAPN7, CCDC28A, IL6ST, TMEM170A, NDP, OR12D3, NDUFC2, OR52B4, HMGCL, UNG, RPS24, ZFP30, CLEC2A, LEMD3, ZDHHC5, PCDHA12, ABCA8, PAMR1, RAB17,
RNF220, ZNF85, SMIM23, ETFRF1, ZNF583, SOWAHA, PTTG1, TDG, UQCC6, IARS1, EIF5, PPP2CB, WASF3, OR6C70, ZNF599, PSEN2, SEC24C, TTBK1, MS4A18, NHS, ING5, BAG3, AKR1A1, WDR44, MRPS11,
MRPL46, RPL30, TERB2, FDFT1, ATG12, OR52P1, MED17, ACOX3, ECM2, TAS2R39, DEFB125, KCTD16, YIPF5, MYH11, OR11H4, FMOD, LYNX1-SLURP2, SLC35B4, PLSCR2, RETN, OR51F1, GLYATL1B, ASCL4, ZNF135, UBTFL1,
CLDN14, SPACA6, ARL14EPL, ELMO2, NR2F1, INSL4, DRC8, RPS4Y2, NXPE1, CAPNS2, NEFM, ANKRD20A1, NIF3L1, KDM5D, CABLES1, FBXO8, SLC25A40, DNAJB2, DNAJC28, FEZF1, GRAP2, TXLNG, LAMP1, SLC28A2, WASL,
ZPBP, CEACAM20, TBC1D15, OR5L2, TBC1D32, RARS1, ANKRD55, VCAM1, COX7A2, HOATZ, BOD1, HIPK1, OR2B2, LCE4A, NIPSNAP3A, HLA-DOA, CFAP141, BHMT2, TAX1BP1, RBMY1E, RBMY1D, ANKRD22, TNFSF9, RPS10, IL13RA1,
SNX6, LRCH3, PLGLB1, CD33, MGAM, ABI3BP, MECR, OR10T2, TM4SF1, NRN1, RYBP, RABIF, COG4, ITPR3, KRABD1, RABGAP1L, NOL7, GSTA1, OR4D6, APOL6, PARP1, TAOK2, ECRG4, OR10G4, SAMD9,
UNC13C, LRRC53, VWC2L, MRPS22, CCDC34, POU2AF3, MRPL47, NDUFB5, ATP13A5, TAFA4, SLC48A1, C1QTNF2, FGFBP1, IFNK, DUSP12, PKD1L3, OR13C9, PLXNA4, NLRP1, CHST4, KISS1R, DUOX2, CAP1, P2RY6, LYRM1,
MLF1, UMPS, KCNA10, KLHDC7B, PSMC5, RASSF9, ERLIN1, ST3GAL4, GSTK1, TNFRSF11B, MUC15, DTD2, SLC25A48, FABP4, SDHB, HSP90AA1, IQCK, PDXDC1, AP1AR, PFN4, ZNF138, OR4C11, PRAMEF33, PPCDC, RBM18,
S100PBP, OR2A4, PPP1R15A, UGT2A3, RBM25, SNCAIP, KERA, SPPL2A, HINFP, ARF6, NECAP1, KIF2A, GPR22, AKR1C4, SPINK14, RRAGB, ANKUB1, REP15, COL28A1, STEEP1, PHETA2, ADGRL2, MPV17L, TIGD1, GNS,
TBC1D30, SLC22A4, OR7D2, CHCHD1, RSL24D1, PPIAP39, KCNMB3, RAB6D, HLA-F, SPATA31D4, SPATA31D3, ANAPC11, ZNF92, REG4, EFCAB10, F9, CKLF, TK2, CKLF-CMTM1, FAM3C, RBM28, SMIM10L2B, SLC25A28, ABCC10, OR2AK2,
SLN, CRADD, HLA-DPA1, WWTR1, SRSF3, SPATA31D1, SEC63, ACBD7, S100G, CCDC169, SERPINB12, MCTP2, SMG8, VIPR1, ACY3, TTC5, LUM, CCDC88C, IQCF3, DENND6A, LRRTM1, PARPBP, NUP37, BTN3A2, ZNF23,
ELP4, MED12L, IMMP1L, IVD, MRFAP1L2, AGAP3, GLIS3, TAS2R40, C1D, ASRGL1, MSI2, GFRAL, DCPS, RALY, MAPKBP1, REXO5, OR8K1, SETBP1, RIMKLB, FGF16, SPINT2, PRKACB, CUX2, STX4, HYPK,
RBMY1F, NDNF, IKZF3, LOC112694756, CHAMP1, NUP155, DEPDC4, MRPL44, GRIA2, DTHD1, DAW1, SETDB1, NPIPB9, FKBP4, SKA3, MRPL57, MGP, RAB15, VSTM4, LRTOMT, LRRC51, CPA5, MLH3, ATF7IP2, LRRC4C,
UGT2A2, TMEM81, WARS2, OR2L13, RNF215, SPMIP7, HECW1, VCPKMT, OR10A7, SRGAP1, TNXB, SF3B1, ZNF577, SLC38A11, FAM170A, OR2L8, MTCH2, NOL8, LCE2D, OR3A1, SPAM1, IFNA21, FLRT2, PRAMEF15, BUB1B,
KRTAP19-2, FHIT, SYTL5, TIGD3, MED4, LRRK2, SERPINA9, IBSP, UTRN, MIURF, OR2F1, UBE2NL, EFCAB8, YTHDF2, CCDC136, ANO5, LRRC74A, ANGEL1, NTRK3, BNIP1, GADD45B, MMP1, MTRF1, KRTAP20-3, FURIN,
BTBD8, GRINA, HAUS1, RBM44, ATP5F1A, TG, ALOX15B, NRK, PPP4R3C, FUT4, PIWIL4, ARHGEF7, AMY1B, CARD18, ARHGAP5, ARHGEF2, PP2D1, TTC9, RAB40AL, REDIC1, FOXN4, GOLPH3L, PRAMEF8, LTA4H, CDK8,
GPR85, PDHA2, KCTD18, ITGBL1, ACSM6, KLRK1, DGCR6L, APOC2, GJA8, NUSAP1, HDHD5, IL17RA, IFNL1, ANGPT2, PDK2, TJP1, RCBTB1, THNSL1, SEC24A, IZUMO3, CYP2C8, TRIM15, PRPSAP2, KLHL14, CBR4,
FGD6, ARMC3, ABHD17C, PRAMEF26, LARP1B, CRYBA1, COL15A1, OR52I2, SLC2A8, TMEM156, OR10G9, OR8D4, TMPRSS7, JPT1, BEX3, GTF2F2, TRIM37, KANTR, LRFN3, OR10H2, FBXO22, CCDC13, APOD, GEMIN2, LINC02268,
OR4A5, CSNK2B, CYLC1, PPM1E, AOAH, RAD51D, FNDC8, MLST8, LDHB, NEUROD6, TBC1D19, MARS2, KPLCE, DAND5, AMTN, WASHC4, RPN2, SRPRB, OR11G2, VGLL4, THNSL2, OCM, AGGF1, EMC7, CRYBB3,
PSMD7, LGALSL, EIF2AK1, TAF9B, ICE1, PSMF1, CFAP47, NOPCHAP1, ROCK2, TP53INP2, TBX3, DEFB126, DDX24, IFI27L1, OCEL1, PLRG1, TRIM48, CA1, CCPG1, IFNA7, IFNA14, NAALAD2, DNAJC9, PPAN-P2RY11, TSFM,
IBTK, FGB, PRAMEF12, WFDC11, ODAPH, SMIM21, CASQ2, L3MBTL3, C8B, POLR3E, THAP1, LAMB3, SDCBP, ZNF189, ALKBH8, CCL13, TCEANC2, LEUTX, KLRC4-KLRK1, PERM1, ADRA1A, TGM4, OR2A14, GNE, CPE,
POLG2, SULT1B1, DET1, TMSB15C, METTL3, TGFBR1, TAS2R38, GPATCH11, STK17B, CDC7, ACTC1, UBE2E3, PRDM13, CCDC38, PLK1, UFM1, EIF2S3B, BLTP1, ALDOB, UFD1, OR2B3, COX7B, PDIK1L, HM13, MRPL13,
CD163, MTBP, WDR19, MRPL39, SMN2, SMN1, METTL14, H3-3A, SLC15A5, SMIM31, MIPEP, APLP1, SSU72L2, MAIP1, NFIB, ADCY10, TICRR, MYCT1, VIT, FETUB, IMPG1, EXT1, CCDC134, CCDC39, OR52E6,
OR2J2, SUMO4, SCN1A, ZSCAN2, OLFML2A, JCHAIN, CEMIP2, PPP1R42, RMND1, KLRC4, TDO2, BTG2, MAP2K5, ZNF366, RPF2, SCYGR5, ZNF93, FANCM, HACD1, LUZP1, TXNIP, MBNL2, OR4C13, RBM4, DDX10,
TBXAS1, FAAH2, CPA6, FABP2, RNF26, PAN3, MOGAT1, CPHXL2, KRT84, CHAF1B, PRLHR, NPIPB12, TEKTL1, COL21A1, PHF3, LILRB1, SCGB2A2, ATMIN, SCGB3A2, LY6G6F, CCL15, ANKRD61, OR4C12, EGLN2, SLC41A3,
STX3, ADGRF1, CFHR2, ZSCAN25, CLEC6A, OR51M1, TFAP2D, ACMSD, YIF1B, FBXO15, NXNL2, STARD5, SENP6, OR1J4, NPVF, OR4D9, BLK, PCDHB6, DEPP1, AKAP9, DCK, CSF2RB, ZNF426, RASSF8, LRRN4CL,
RUSF1, ZNF117, FCHO1, PPRC1, ERV3-1, UBAP2L, UNC13B, OR5B12, ARMH2, TEX50, TMEM268, GCLC, PCDHGA10, MRLN, IL1RAPL1, CEACAM21, TMEM186, ZCCHC3, PRAMEF10, CMYA5, BCL2A1, VNN2, KBTBD8, COMMD3-BMI1, COMMD3,
ACTN4, HJV, CD83, ATP6V1G1, LMO3, KLHL15, PIAS4, THUMPD1, GAPDHS, ANO6, ZNF608, GFRA1, EEF1E1, GYS2, SUN3, RGPD2, CEP128, OR5M10, TUSC3, CACNA1D, NEDD9, TMEM106B, POLR2J2, POLR2J, MLIP,
LOC102724023, ASTE1, TMEM242, EIF4H, AARD, CPA4, RPS6KC1, NFATC1, CDH10, MYH8, IFI16, OR4F15, BAHCC1, SPO11, RCE1, TRIM58, ZNF549, IFITM3, GKN2, FKBP9, COX20, GPA33, ZNF609, RNFT1, FYB1,
SLC52A1, TP63, IPO13, EMC1, IL33, IQCJ, RAMACL, SERPINB8, FOXD4L3, SPATA19, PCDHGB1, WSB2, BBX, RGPD8, OMD, DDX53, NFE2L1, AKNA, CTLA4, ZNF691, FBXL22, PM20D2, KLHDC1, ARHGAP11B, PLEKHG2,
ST8SIA1, LRRTM2, TMEM244, VDAC2, ZNF99, SLC25A4, SPDYE13, MAGEB16, UCMA, GPR82, C2CD4A, XCR1, IL22RA2, CSRNP3, CNN1, NUAK1, MACIR, LCE2C, MASTL, CCDC112, OR6B1, OR51F2, EED, DEFB134, APOBEC2,
BICRAL, DMAC1, H2BC12L, ARL14, KIDINS220, CCR2, RAG2, GPER1, CCZ1B, AP2B1, ARHGAP11A, QKI, CCT2, CCN6, CASC3, CTXN3, KBTBD12, BRMS1L, TNFSF4, VPS25, ACTR6, IZUMO2, DCDC2B, PWWP3B, CIMIP1,
LPO, HMGCLL1, SLC2A3, SPRR2G, ZSWIM8, RDH8, EPAS1, HSPA12A, PCED1B, GRAMD1B, F7, SCGB1D1, SPTLC3, EXOC6B, MUC20, IL5RA, PLPP6, MTO1, ATP6V1G3, MYC, CGAS, CPNE3, FUT3, FHIP2B, ESR2,
CREBZF, PIDD1, TM4SF18, IL18, TPT1, OTX2, SERPINA2, TAAR5, SPAG16, AHSA1, MC3R, EEF1A1, SLC7A8, TDRD1, AGPAT5, OR2J1, NMS, FTHL17, RNF146, KATNAL2, MUC19, RD3L, ZNF251, GALNTL5, SUGT1,
SFRP4, CLTA, EPHX4, UBR7, GON7, ZNF560, NKX1-2, TOMM40, CD28, GPAM, HPSE2, RFC3, GATB, AHCYL1, H2BC13, SPACA1, HEPN1, CLDN17, SLC25A53, FAM156A, AFG1L, RHAG, LGALS3, TMEM178A, NPRL2,
KBTBD11, POLH, ENO4, IL15, LRRN3, CFLAR, UBASH3A, TMEM256, OR5A2, S100A7A, ACTR2, SLC4A4, REEP3, SCHIP1, ERC2, EXOC1, NSMCE4A, RHOBTB3, TIGAR, DNAJC10, KNCN, TRDN, YPEL5, ZNF66, UVRAG,
FIBIN, ABCB8, SLITRK5, CZIB, RSPH4A, LYVE1, HMGCR, RFPL4A, CPLX4, OR13G1, OR52E4, TMC1, SLC5A2, ADCYAP1, CFAP73, ATP5F1C, EBF1, ARHGEF33, IFT122, DERL1, TBC1D31, CFC1, IFNB1, OR4E1, WDR11,
PRAMEF19, PRAMEF18, TAS2R30, OLR1, FGL2, YWHAQ, IPCEF1, SRP9, PCDHGA2, LHFPL2, STPG2, DNAJC15, NOD2, TNPO1, TCEAL9, MYADML2, NPNT, MFSD11, LPL, TMEM216, ACACA, TADA2A, CFAP299, MTNR1B, TMEM39A,
POGLUT1, PITRM1, NOC3L, CDH18, CYSLTR1, ECD, WDPCP, CSRP3, RNLS, RPS6KA6, ECM1, ZNF420, SLC1A3, AIFM2, CYP7A1, MRAS, PIN4, NUP42, CD1E, LMNTD1, CEP85L, PIGM, BDKRB2, MED12, ATP13A4

Gene set: CDX4
caudal type homeobox 4. This gene encodes a member of a small subfamily of homeobox containing transcription factors. The encoded protein may regulate homeobox gene expression during anteroposterior patterning and hematopoiesis. [provided by RefSeq, Aug 2012] (NCBI Entrez Gene Database, 1046)
Link: https://ncbi.nlm.nih.gov/gene/1046
